Gene list: sensory perception of pain
Species: Homo sapiens
Database: Harmonizome dataset GO Biological Process Annotations 2025
Description: The series of events required for an organism to receive a painful stimulus, convert it to a molecular signal, and recognize and characterize the signal. Pain is medically defined as the physical sensation of discomfort or distress caused by injury or illness, so can hence be described as a harmful stimulus which signals current (or impending) tissue damage. Pain may come from extremes of temperature, mechanical damage, electricity or from noxious chemical substances. This is a neurological process. (Gene Ontology, GO_0019233)
Link: http://amigo.geneontology.org/amigo/term/GO:0019233
Set type: biological process
Association: gene-biological process associations from curated gene annotations
Measurement: association by literature curation

Genes (22):
- PROK2 (prokineticin 2)
- SCN9A (sodium voltage-gated channel alpha subunit 9)
- MMP12 (matrix metallopeptidase 12)
- SCN11A (sodium voltage-gated channel alpha subunit 11)
- NIPSNAP1 (nipsnap homolog 1)
- CHRNB2 (cholinergic receptor nicotinic beta 2 subunit)
- OPRK1 (opioid receptor kappa 1)
- MRGPRX2 (MAS related GPR family member X2)
- P2RX7 (purinergic receptor P2X 7)
- KCNK4 (potassium two pore domain channel subfamily K member 4)
- OPRM1 (opioid receptor mu 1)
- OPRL1 (opioid related nociceptin receptor 1)
- CCR2 (C-C motif chemokine receptor 2)
- PTGES (prostaglandin E synthase)
- TRPA1 (transient receptor potential cation channel subfamily A member 1)
- CHRNA4 (cholinergic receptor nicotinic alpha 4 subunit)
- P2RX4 (purinergic receptor P2X 4)
- RETREG1 (reticulophagy regulator 1)
- ALOXE3 (arachidonate epidermal lipoxygenase 3)
- CCL2 (C-C motif chemokine ligand 2)
- KCNA2 (potassium voltage-gated channel subfamily A member 2)
- PRDM12 (PR/SET domain 12)
